nephronophthisis
Homo sapiens, Harmonizome dataset DISEASES Curated Gene-Disease Association Evidence Scores

An autosomal recessive disease that is characterized by a chronic tubulointerstitial nephritis that progress to terminal renal failure during the second decade (juvenile form) or before the age of 5 years (infantile form) resulting from dysfunction of ciliary proteins (ciliopathy). (Human Disease Ontology, DOID_12712)

Set type: disease
Association: gene-disease associations by integrating evidence from manual literature curation
Measurement: association by literature curation

Genes (18):
- ANKS6 (ankyrin repeat and sterile alpha motif domain containing 6)
- CEP164 (centrosomal protein 164)
- CEP290 (centrosomal protein 290)
- CEP83 (centrosomal protein 83)
- GLIS2 (GLIS family zinc finger 2)
- INVS (inversin)
- IQCB1 (IQ motif containing B1)
- NEK8 (NIMA related kinase 8)
- NPHP1 (nephrocystin 1)
- NPHP3 (nephrocystin 3)
- NPHP4 (nephrocystin 4)
- SDCCAG8 (SHH signaling and ciliogenesis regulator SDCCAG8)
- TMEM67 (transmembrane protein 67)
- TTC21B (tetratricopeptide repeat domain 21B)
- UMOD (uromodulin)
- WDR19 (WD repeat domain 19)
- XPNPEP3 (X-prolyl aminopeptidase 3)
- ZNF423 (zinc finger protein 423)
